Marmosa demerarae: curated Gene Ontology annotations
Source: UniProt-GOA
Evidence codes: ISS sequence or structural similarity

mitochondrial inner membrane (cellular component, GO:0005743)
- MT-CYB (Cytochrome b): located in, ISS
